microRNA set: Cd63
Species: Mus musculus
Database: miEAA, miRTarBase mature

microRNAs (4):
mmu-miR-490-3p, mmu-miR-694, mmu-miR-875-3p, mmu-miR-5114
